# negative regulation of DNA-templated transcription

Organism: Saccharomyces cerevisiae S288C
Source: Gene Ontology annotations
Aspect: biological process
Evidence codes: IDA direct assay; IEA electronic annotation; IEP expression pattern; IMP mutant phenotype; NAS non-traceable author statement

Any process that stops, prevents, or reduces the frequency, rate or extent of cellular DNA-templated transcription.

Genes annotated directly (12):
- CDC28 (cyclin-dependent serine/threonine-protein kinase CDC28): involved in, IMP PMID:12081645; IDA PMID:14993267; IMP PMID:14993267
- CYC8 (transcription regulator CYC8): involved in, IDA PMID:7705659
- EAF3 (Eaf3p): involved in, IMP PMID:16364921
- HAP1 (Hap1p): involved in, NAS PMID:15102838; IEA
- MOT1 (DNA-binding ATPase): involved in, IMP PMID:24459134; IDA PMID:27255709
- SPT15 (TATA-binding protein): involved in, IDA PMID:27255709
- SRG1 (ncRNA): involved in, IEP PMID:15175754; IMP PMID:15175754; IEA
- SRO9 (Sro9p): involved in, NAS PMID:15102838
- SSA1 (Hsp70 family ATPase SSA1): involved in, NAS PMID:15102838
- SSA2 (Hsp70 family chaperone SSA2): involved in, NAS PMID:15102838
- TUP1 (chromatin-silencing transcriptional regulator TUP1): involved in, IDA PMID:7705659
- YDJ1 (type I HSP40 co-chaperone YDJ1): involved in, NAS PMID:15102838

Genes annotated directly: involved in, IEA (4):
URE2, HST1, SIR2, HMRA1

Complexes and other annotated entities (5):
- HAP1 transcriptional repressor complex, SSA2 variant: involved in, NAS PMID:15102838
- HAP1 transcriptional repressor complex, SSA1 variant: involved in, NAS PMID:15102838
- MRX double-strand break repair complex: acts upstream of or within, IMP (occurs in chromatin) PMID:33278361
- CYC8-TUP1 corepressor complex: involved in, IDA PMID:7705659
- MOT1-TBP transcription regulation complex: involved in, IDA PMID:27255709

Further genes annotated to more specific terms (165):
ABF1, ACE2, ADF1, AFT1, ARG82, ASH1, BMH1, BOL2, BUR6, BYE1, CAK1, CBF1, CDC14, CLA4, CRF1, CSE2, CUP9, DAL80, DAT1, DEP1, DIG1, DIG2, DST1, ERT1, ESS1,
FAP1, FHL1, FKH1, FKH2, FRA1, FUN30, GAL11, GAL80, GAT1, GCN4, GCR1, GCR2, GIS1, GLN3, GZF3, HAC1, HDA1, HDA2, HDA3, HIR1, HIR2, HIR3, HMLALPHA2, HMRA2, HMT1,
HST4, HTA1, HTB1, ISW2, ITC1, IXR1, IZH2, JHD2, KNS1, LAP3, LEU3, MAF1, MATALPHA2, MCM1, MED1, MED11, MED2, MED7, MED8, MET31, MET32, MFG1, MIG1, MIG2, MIG3,
MKS1, MOT3, NCB2, NPL3, NRG1, NRG2, NRM1, NUP120, NUP133, NUT2, OAF3, OPI1, PAF1, PGD1, PHO23, PHO4, PHO80, PHO85, PRR1, PRR2, RAD23, RAD4, RAP1, RAT1, RCO1,
RDS2, RFM1, RFX1, RGR1, RGT1, RIM101, RIO1, RME1, ROX1, ROX3, RPA12, RPD3, RPH1, RPN4, RTF1, RTT106, RXT2, RXT3, SAP30, SDS3, SET1, SET2, SFL1, SIF2, SIN3,
SIN4, SKM1, SKO1, SNF8, SPT10, SPT2, SPT4, SPT5, SPT6, SPT8, SRB2, SRB7, SRB8, SSN2, SSN3, SSN8, SSU72, STE12, STE20, SUM1, SUT1, SUT2, SWC4, TEC1, TOS8,
UME1, UME6, VPS25, VPS36, WHI5, WTM1, WTM2, XBP1, YAP5, YAP6, YCR087C-A, YGR122W, YHP1, YOX1, YTA7

Identifier: GO:0045892
Synonyms: down regulation of transcription, DNA-dependent; down-regulation of transcription, DNA-dependent; downregulation of transcription, DNA-dependent; negative regulation of cellular transcription, DNA-dependent; negative regulation of transcription, DNA-dependent; negative regulation of transcription, DNA-templated
Parent terms: is a regulation of DNA-templated transcription; is a negative regulation of RNA biosynthetic process
Regulates: negatively regulates DNA-templated transcription
Child terms with annotated genes: negative regulation of transcription by RNA polymerase II (158); negative regulation of transcription by RNA polymerase I (10); negative regulation of transcription by RNA polymerase III (5); negative regulation of DNA-templated transcription, elongation (4); carbon catabolite repression of transcription (1); negative regulation of mating-type specific transcription, DNA-templated (3); negative regulation of antisense RNA transcription (4); negative regulation of termination of DNA-templated transcription (5); nitrogen catabolite repression of transcription (2); negative regulation of DNA-templated transcription initiation (3)
